Gene list: MP_DECREASED_CAPILLARY_DENSITY
Species: Mus musculus
Database: MSigDB 2026.2.Mm, Mammalian Phenotype Ontology
Description: reduction in the number of capillaries in a given cross-sectional area of a tissue
Exact source: MP:0020329

Members (7):
- Apln (apelin)
- Cdc42ep1 (CDC42 effector protein 1)
- Pdgfb (platelet derived growth factor subunit B)
- Prokr1 (prokineticin receptor 1)
- Psen1 (presenilin 1)
- Vegfa (vascular endothelial growth factor A)
- Wasf2 (WASP family, member 2)
